MP_ABNORMAL_VENTRAL_STRIATUM_MORPHOLOGY
Mus musculus, MSigDB 2026.2.Mm, Mammalian Phenotype Ontology

any structural anomaly of the regions of the nucleus accumbens and some nuclei of the olfactory tubercle that lie ventral to the anterior commissure

Exact source: MP:0004103

Members (10):
- Aqp4 (aquaporin 4)
- Arx (aristaless related homeobox)
- Cd81 (CD81 antigen)
- Clock (clock circadian regulator)
- Ebf1 (early B cell factor 1)
- Gsx2 (GS homeobox 2)
- Htt (huntingtin)
- Reln (reelin)
- Sox1 (SRY (sex determining region Y)-box 1)
- Zfp503 (zinc finger protein 503)
